# hydrolase activity, acting on carbon-nitrogen (but not peptide) bonds, in cyclic amidines

Organism: Dictyostelium discoideum
Source: Gene Ontology annotations
Aspect: molecular function
Evidence codes: IEA electronic annotation

Catalysis of the hydrolysis of any non-peptide carbon-nitrogen bond in a cyclic amidine, a compound of the form R-C(=NH)-NH2.

Genes annotated directly (1):
- DDB_G0285467 (metal-dependent hydrolase family protein): enables, IEA

Further genes annotated to more specific terms (19):
- ada (adenosine deaminase)
- amdA (AMP deaminase)
- cda (cytidine deaminase)
- DDB_G0268194 (dCTP deaminase)
- DDB_G0271914 (CMP/dCMP deaminase, zinc-binding domain-containing protein)
- DDB_G0272030 (hypothetical protein)
- DDB_G0272442 (hypothetical protein)
- DDB_G0275179 (adenosine deaminase-related growth factor)
- DDB_G0278943 (adenosine deaminase acting on tRNA 1)
- DDB_G0280291 (methenyl tetrahydrofolate cyclohydrolase / NADP-dependent methylene H4F dehydrogenase)
- DDB_G0282171 (hypothetical protein)
- DDB_G0283121 (methenyl tetrahydrofolate cyclohydrolase / NADP-dependent methylene H4F dehydrogenase)
- DDB_G0286161 (hypothetical protein)
- DDB_G0288019 (CMP/dCMP deaminase, zinc-binding domain-containing protein)
- DDB_G0288099 (adenosine deaminase, tRNA-specific)
- DDB_G0293580 (dCTP deaminase)
- gchA (GTP cyclohydrolase I)
- guaD (guanine deaminase)
- purH (AICAR transformylase / IMP cyclohydrolase)

Identifier: GO:0016814
Parent terms: is a hydrolase activity, acting on carbon-nitrogen (but not peptide) bonds
Child terms with annotated genes: adenine deaminase activity (1); adenosine deaminase activity (10); cytidine deaminase activity (1); dCTP deaminase activity (2); guanine deaminase activity (1); cyclohydrolase activity (4); adenosine-phosphate deaminase activity (1)
